Organism: Homo sapiens
Source: ChEA3 tissue library, innate immunity
Content: genes co-expressed with the factor in samples of this tissue

Co-expressed genes (300):
VANGL2 POU3F3 ZIC1 SOX9 CACHD1 FAM171A1 CDH2 ZNF536 PFN2 WNT3 MID1 MYH10 DZIP1 PDZRN3 CTNND2 RFX4 ZNF711 ABI2 MAGI1 TJP1 MAP6 DCLK2 MN1 SOX1 KIF21A
SMARCA1 SYT11 DACH1 GPM6B KIAA1549L DDAH1 IRX2 POU3F2 FNBP1L SGCB SDK1 RCN2 MEX3A SEMA6A JAM2 MAPK10 ADGRL2 SNAP91 ZIC4 TCAF1 HMGN1 CRISPLD1 SLC35F1 NOVA2 MYEF2
SLAIN1 NINL STOX2 SCHIP1 TUBB2B DCLK1 EFNB2 CRB2 ZIC3 TMEM132C POU3F4 PTPRD SOX11 FEZ1 ARHGAP21 FGF11 CLIP3 ST8SIA1 TOX3 RAB6B ARHGEF25 FIGN IGDCC4 GOLGA2P10 PAM
RCOR2 ZNF532 MAP9 CRMP1 GRIA3 GLI3 NPAS3 ANK2 ADGRB3 PPFIA2 CNN3 NMNAT2 PCDHB2 EPB41L4B AUTS2 MEGF10 KIF5A FZD3 RCN1 GRIA1 DLG5 ZIC2 DENND2A RP3-403A15.5 PHF21B
DPP10 RUNX1T1 HTATSF1 RBFOX2 GRIA4 SALL2 ARK2C FAT3 NCAM2 TMEM47 SCRN1 LSM14A LRRC4C PLXNA2 PDE9A NLGN4X YES1 IRS1 ROBO1 NOVA1 GPR161 SORBS1 PCDH7 LRRN1 NOS1AP
ZNF423 NEO1 NUDT11 NFIA GPRASP1 PNMA2 FIBIN NAP1L3 NAP1L1 MORN4 LYPD1 SPTBN1 ELMOD1 LRRC7 KIAA0408 KAZN GPRASP2 MPDZ TENM3 PEG3 WNK3 CASK FMN2 KIF3A DBN1
MAP2 PNMA8A KIF5C PARD3 CASD1 CXADR ANKRD50 PTPN21 TMEM178B IL17RD CFDP1 AFDN PPP1R3C RUFY3 MBOAT2 DPYSL4 COL4A5 SV2A DYNC1LI2 WNT7A ID4 CBX1 MAP1B NDFIP1 SRGAP3
CCDC102B ELAVL2 ST8SIA2 DLG3 PGAP1 NOL4 USP22 LRP4 ADGRL3 LRCH2 PCDHB10 PCDHGB6 DAB2IP CNTNAP2 TTC3 LRP2 NES FAM171B ENAH PCDH10 NYAP1 DAB1 KIAA1549 EFNB3 BOC
TRPC1 NRCAM NDRG4 AGAP1 TAGLN3 TRIM9 CASTOR3P FSTL5 NCKAP1 SNCAIP GPM6A EN1 KIF1A TMEM200C SGCE TUSC3 MSL1 WASF3 NR2F2 PARD3B CPLX2 MAGI3 TMEFF1 PPP1R9A TFAP2B
PAK3 PCDHA6 NRG3 CHL1 DCX RFX3 ZFYVE9 KIF3C PGAP4 LDB2 RND2 TRIM2 CBY1 PCDHGB7 MCC SOBP DPYSL5 ASXL3 KCNQ2 DPYSL3 MTURN CPE IRX1 LRATD1 LRRN3
AKAP6 NUDT10 BCHE ZFHX4 MAGED4B AKT3 ZNF608 PRICKLE2 NADK2 SERTAD4 B4GALNT4 SEPTIN3 ROBO2 CADM3 NREP ENOX1 BCL9 PCDH17 CD24 TMEFF2 CADPS CDO1 AXIN2 RBFOX1 ERBB4
FRRS1L SCN3A GRIK5 JAM3 CHN1 RP11-114H7.1 TSPAN6 WNK2 DNALI1 SYT1 PTN YAP1 FBXO11 RGMB EBF2 CSRNP3 PJA1 B3GALNT1 NBEA ABAT ARHGAP39 TCEAL7 NAP1L2 PDE3A MPP2

Transcription factor: PAX3 (paired box 3)
